Organism: Mus musculus
Source: DoRothEA
Confidence scale: A (highest, curated) to E (lowest, predicted from motifs or co-expression)

Confidence C, positive mode of regulation (59):
- Kansl1 (KAT8 regulatory NSL complex subunit 1)
- Ptpn4 (protein tyrosine phosphatase, non-receptor type 4)
- Tspan9 (tetraspanin 9)
- Trpm7 (transient receptor potential cation channel, subfamily M, member 7)
- Sap130 (Sin3A associated protein 130)
- Kcnc3 (potassium voltage gated channel, Shaw-related subfamily, member 3)
- Pcm1 (pericentriolar material 1)
- Nmt2 (N-myristoyltransferase 2)
- Pde6b (phosphodiesterase 6B, cGMP, rod receptor, beta polypeptide)
- Stag2 (STAG2 cohesin complex component)
- Sptbn4 (spectrin beta, non-erythrocytic 4)
- Nfyc (nuclear transcription factor-Y gamma)
- Ilf3 (interleukin enhancer binding factor 3)
- Syde2 (synapse defective 1, Rho GTPase, homolog 2 (C. elegans))
- Yy1 (YY1 transcription factor)
- Nectin2 (nectin cell adhesion molecule 2)
- Ddx54 (DEAD box helicase 54)
- Rabep2 (rabaptin, RAB GTPase binding effector protein 2)
- Mga (MAX gene associated)
- Rere (arginine glutamic acid dipeptide (RE) repeats)
- Ccnd1 (cyclin D1)
- Mxi1 (MAX interactor 1, dimerization protein)
- Tmem18 (transmembrane protein 18)
- Zbtb35 (zinc finger and BTB domain containing 35)
- Cfl1 (cofilin 1, non-muscle)
- Baz2b (bromodomain adjacent to zinc finger domain, 2B)
- Jade1 (jade family PHD finger 1)
- Cdc42ep4 (CDC42 effector protein 4)
- Erbb2 (erb-b2 receptor tyrosine kinase 2)
- Odad1 (outer dynein arm docking complex subunit 1)
- Gpr137 (G protein-coupled receptor 137)
- Man2a1 (mannosidase 2, alpha 1)
- Mad2l2 (MAD2 mitotic arrest deficient-like 2)
- Rnf38 (ring finger protein 38)
- Slc12a5 (solute carrier family 12, member 5)
- Myadm (myeloid-associated differentiation marker)
- Mus81 (MUS81 structure-specific endonuclease subunit)
- Nr1h2 (nuclear receptor subfamily 1, group H, member 2)
- Apoe (apolipoprotein E)
- Psip1 (PC4 and SFRS1 interacting protein 1)
- Snx8 (sorting nexin 8)
- Thra (thyroid hormone receptor alpha)
- Sp3 (trans-acting transcription factor 3)
- Ppfia3 (protein tyrosine phosphatase, receptor type, f polypeptide (PTPRF), interacting protein (liprin), alpha 3)
- Mat2b (methionine adenosyltransferase 2 non-catalytic beta subunit methionine)
- Ltbp4 (latent transforming growth factor beta binding protein 4)
- Dlc1 (deleted in liver cancer 1)
- Asah1 (N-acylsphingosine amidohydrolase 1)
- Atp8b3 (ATPase, class I, type 8B, member 3)
- Slc1a5 (solute carrier family 1 (neutral amino acid transporter), member 5)
- Kcnip2 (Kv channel-interacting protein 2)
- Septin9 (septin 9)
- Bicral (BRD4 interacting chromatin remodeling complex associated protein like)
- Gtf2a1 (general transcription factor II A, 1)
- Kdr (kinase insert domain protein receptor)
- Hyou1 (hypoxia up-regulated 1)
- Hnrnpa3 (heterogeneous nuclear ribonucleoprotein A3)
- Fcho1 (FCH domain only 1)
- Rtbdn (retbindin)

Transcription factor: Sp4 (trans-acting transcription factor 4)
